axonemal central apparatus
Gallus gallus, Gene Ontology annotations

Part of the 9+2 axoneme, that occurs in most motile cilia, consisting of the pair of two single central microtubules and their associated structures which include the central pair projections, the central pair bridges linking the two tubules, and the central pair caps which are attached to the distal or plus ends of the microtubules.

Identifier: GO:1990716
Parent terms: is a cellular anatomical structure; part of axoneme
Aspect: cellular component
Evidence codes: IBA biological aspect of ancestor; IEA electronic annotation; ISS sequence or structural similarity

Genes annotated directly (3):
- CFAP65 (cilia and flagella associated protein 65): located in, IEA; ISS
- SPAG17 (sperm associated antigen 17): is active in, IBA | located in, IEA
- SPAG16 (sperm associated antigen 16): is active in, IBA | located in, IEA
